Organism: Homo sapiens
Source: Harmonizome dataset HMDB Metabolites of Enzymes
Set type: metabolite
Association: protein-metabolite associations by manual literature curation
Measurement: association by literature curation

Genes (34):
APOA1 APOA4 APOA5 APOB APOC3 APOE CD36 CEL CES1 CETP CPT1A CPT1B CPT2 DGAT1 DGAT2 LIPA LIPC LIPE LIPF LIPG LPL MGLL MOGAT1 MOGAT2 MOGAT3
MTTP P4HB PLB1 PNLIP PNLIPRP1 PNLIPRP2 PNPLA3 PNPLA4 SLC27A1

Gene set: TG(14:0/18:3(9Z,12Z,15Z)/20:4(5Z,8Z,11Z,14Z))
Link: http://www.hmdb.ca/metabolites/HMDB42770
